CHMP1A
Homo sapiens, Harmonizome dataset Pathway Commons Protein-Protein Interactions

charged multivesicular body protein 1A. This gene encodes a member of the CHMP/Chmp family of proteins which are involved in multivesicular body sorting of proteins to the interiors of lysosomes. The initial prediction of the protein sequence encoded by this gene suggested that the encoded protein was a metallopeptidase. The nomenclature has been updated recently to reflect the correct biological function of this encoded protein. Several transcripts encoding different isoforms have been found for this gene. [provided by RefSeq, Dec 2012] (NCBI Entrez Gene Database, 5119)

Link: http://www.ncbi.nlm.nih.gov/gene/5119
Set type: interacting protein
Association: protein-protein associations from low-throughput or high-throughput protein-protein interaction data
Measurement: association by data aggregation

Genes (511):
ABR, ACAP2, ACOT11, ACTN4, ADAM10, ADRM1, AGK, AHNAK, AIDA, AKT1S1, ANKRD11, ANXA1, ANXA11, ANXA2, ANXA3, ANXA4, ANXA5, ANXA6, ANXA7, ANXA9, AP1G1, AP1M2, AP2A1, AP2B1, AP3D1,
ARAP1, ARCN1, ARF1, ARF4, ARHGAP35, ARHGAP8, ARHGEF10L, ARL1, ARL2, ARL6IP1, ARL8A, ASAH1, ASPSCR1, ATG5, ATG7, ATM, ATP6V0A1, ATP6V0C, ATP6V0D1, ATP6V1A, ATP6V1B1, ATP6V1B2, ATP6V1C1, ATP6V1C2, ATP6V1D,
ATP6V1E1, ATP6V1G1, ATP6V1H, BANF1, BAZ1A, BAZ1B, BCAP29, BCAP31, BCCIP, BET1, BIN1, BLOC1S5, BLOC1S6, CAB39, CACYBP, CADPS2, CALR, CANX, CASK, CCDC50, CCND1, CD63, CD9, CDC42, CDC42BPB,
CDC5L, CDIPT, CDK1, CDK4, CDK5, CENPV, CFL1, CHD3, CHD4, CHMP1B, CHMP2A, CHMP2B, CHMP3, CHMP4B, CHMP5, CHP1, CISD2, CKAP5, CLTA, CLTC, CNN2, CNPY3, COG3, COG4, COMMD3,
COPB1, COPB2, COPE, COPG1, COPZ1, CPNE1, CPNE3, CSNK1A1, CSNK2A2, CTNNB1, CTNND1, CTSD, DCTN2, DCTN3, DGKK, DGKQ, DIAPH1, DIDO1, DNAJC13, DNAJC5, DNM2, DNMBP, DOCK1, DOCK5, DOCK6,
DST, DUSP3, DYNC1H1, DYNC1I2, DYNC1LI2, ECSIT, EHD1, EHD4, EIF2B1, EIF2B2, EIF2B3, EIF2B4, EIF2B5, EIF2D, ELMO3, EPB41L2, EPHA2, EPS8, EPS8L2, EPS8L3, ERGIC1, ERGIC3, ERLIN1, ERLIN2, EXOC1,
EXOC2, EXOC3, EXOC4, EXOC5, EXOC6, EXOC7, EXOC8, FBXL18, FGD4, FLNB, FLOT1, FNBP1L, FRMPD3, FTH1, GAA, GBA1, GBF1, GDI2, GGH, GIGYF2, GLYR1, GNA11, GNAI1, GNAI2, GNAI3,
GNAS, GNB1, GOLIM4, GOLPH3, GOPC, GOSR1, GOSR2, GPRC5A, GRB2, GRIPAP1, GSK3B, HCFC1, HGS, HLA-C, HOOK1, HSPA1B, HTT, ILKAP, IPCEF1, IQGAP1, IQGAP2, IQGAP3, IST1, JAK1, KIF1A,
KIF20B, KIF2A, KIF4A, KIF5B, KIFC1, KLC1, KLC2, KLC4, LAMP1, LAMP2, LAMTOR1, LGMN, LGR5, LIN7C, LMO7, LNPK, LRCH4, LRP10, MAD2L1, MAP2K3, MAP2K4, MAPK1, MAPK14, MAPK3, MAPK7,
MAPK8, MAPK8IP3, MAPKAPK3, MAPRE1, MARK2, MCM2, MITD1, MOSPD2, MTOR, MVP, MYH9, MYO1B, MYO1D, MYO3B, MYO7B, MYOF, NAPG, NCAPG, NCSTN, NIBAN2, NR1I2, NRAS, NRBP1, NRF1, NSF,
NSMCE3, NUDC, NUP50, OAS3, OSBP, OSBPL10, PDCD4, PDCD6, PDCD6IP, PDS5A, PDS5B, PGAM5, PHB1, PHB2, PIK3C2B, PIK3R1, PIN1, PITPNA, PITPNB, PKN2, PKP4, PLA2G4A, PLA2G4B, PLBD1, PLEC,
PLEK2, PLEKHA2, PLEKHA5, PLEKHA7, PLEKHF2, PLEKHG3, PLEKHH1, PLIN3, PLS1, PPM1A, PPP1CA, PPP1CB, PPP1R7, PPP1R9B, PPP2CA, PPP4R3A, PPP5C, PRAF2, PRKAB1, PRKAG1, PRKAR2A, PRKCD, PRKDC, PSEN1, PTK2,
PTP4A1, PTPN1, RAB10, RAB11B, RAB13, RAB14, RAB17, RAB18, RAB19, RAB1A, RAB21, RAB22A, RAB23, RAB2A, RAB33B, RAB35, RAB3GAP1, RAB43, RAB5A, RAB5B, RAB5C, RAB6A, RAB7A, RAB8A, RAB9A,
RABAC1, RABEP1, RABL3, RABL6, RAC1, RACGAP1, RACK1, RALA, RALB, RAN, RANBP1, RANBP17, RANGAP1, RAP1A, RAP1GDS1, RAP2B, RAPGEF4, RASL11A, RBX1, RHEB, RHOA, RHOT1, RHOT2, RIF1, RIMS1,
RINT1, RMND1, RPS6KA5, RRAS, RRAS2, RSF1, RSU1, RTN3, S100A11, SACM1L, SAR1A, SCAMP1, SCAMP2, SCAMP3, SCARB2, SCFD1, SCFD2, SCP2, SDF4, SEC22B, SEC23A, SEC31A, SEC61A1, SEC61B, SEL1L,
SEPTIN10, SEPTIN11, SEPTIN14, SEPTIN2, SEPTIN7, SEPTIN8, SEPTIN9, SERPINA3, SFT2D3, SGK3, SHB, SIGMAR1, SKP1, SLC25A33, SLC30A9, SLC35F6, SMAD2, SMAD4, SMC1A, SMC2, SMC3, SMC4, SNAP23, SNF8, SNPH,
SNX1, SNX12, SNX13, SNX14, SNX2, SNX3, SNX4, SNX5, SPECC1L, SPTBN1, STAG1, STAM, STAMBP, STAMBPL1, STARD10, STARD5, STAT1, STAT3, STEAP3, STOM, STOML2, STX12, STX16, STX17, STX18,
STX3, STX4, STX5, STX8, STXBP2, STXBP3, SWAP70, SYK, SYNE2, SYNJ2BP, TACSTD2, TAGLN2, TAP1, TAP2, TBC1D4, TEC, TFRC, TJP1, TJP2, TLN1, TLN2, TM9SF1, TMED10, TMEM192, TMOD3,
TNFAIP8, TOM1, TP53BP2, TPX2, TRAPPC3, TRAPPC4, TRIM24, TRIM28, TRRAP, TXLNA, TXLNG, UBC, UBE2I, UCHL3, UHRF1, ULK3, UNC93B1, URGCP, USE1, USH1C, USP54, USP8, USP9X, VAC14, VAMP3,
VAMP7, VAMP8, VAPA, VAPB, VASP, VAV2, VIPAS39, VPS16, VPS18, VPS25, VPS26A, VPS28, VPS29, VPS33A, VPS33B, VPS35, VPS36, VPS37B, VPS4A, VPS4B, VPS51, VTA1, VTI1A, VTI1B, WASF2,
WASHC2A, WASL, XPO4, XPO7, XPOT, ZDHHC17, ZFPL1, ZFYVE1, ZW10, ZWILCH, ZWINT
